# ZBTB7B (zinc finger and BTB domain containing 7B)

Organism: Homo sapiens
Source: ChEA3, ARCHS4 co-expression library
Content: the 300 genes whose expression follows the factor's most closely across public RNA-seq samples

Co-expressed genes (300):
VASP, SBNO2, GRK2, NADK, EFHD2, ARAP1, LRP10, RXRA, NBEAL2, SECTM1, ZDHHC18, SPI1, STAT6, NFAM1, WAS, ARRB2, MARK2, GMIP, ABTB1, SH3BP1, FMNL1, EHBP1L1, MYO1F, RARA, ARHGAP27,
CSK, CXCR1, CEACAM3, TCIRG1, HCK, GNAI2, MAP3K11, GRK6, R3HDM4, XPO6, HLA-B, DNM2, PRKCD, LILRB3, GPSM3, GNB2, OGFR, PPP1R18, HLA-A, TNFRSF10C, FGR, FBRS, ADAM8, LRRC25, ARHGAP45,
NCF2, PPP1R9B, ZYX, ARHGEF1, CFP, TNFRSF1A, FAM157A, ELF4, ADGRE5, CXCR2, CORO1A, RAB43, FPR1, NCF1C, WDTC1, RPS6KA1, HLA-C, ICAM3, DOK3, ARHGAP30, CTDSP1, MBOAT7, ABCA7, SLC12A9, PBX2,
FRAT1, ATG16L2, SH3BP5L, ZNF865, MMP25, TGFB1, ADGRG3, SIPA1, LSP1, ITGB2, TYK2, CYTH4, SHKBP1, FRAT2, NCF1, IMPDH1, AKNA, SUN2, LFNG, ADGRE3, ESRRA, CSNK1G2, NCF1B, ALOX5, SMAP2,
CANT1, GLT1D1, RASGRP4, TMEM259, ANXA11, CCDC88B, TRIM25, MED25, MOB3A, NCF4, PARP10, NLRP6, PSD4, MVP, OSCAR, P2RY13, MNDA, PLCB2, STK40, KLF13, PXN, SIGLEC5, FPR2, FGD3, YPEL3,
MAP3K3, ARHGAP4, AP5B1, MSRB1, RIN3, FLOT2, PITPNM1, CSF3R, ZNF467, MKNK2, IL17RA, ARHGEF18, MINK1, FCGR3B, TLR8, LRCH4, LILRB2, PPP6R1, UPF1, TFE3, CYBA, ABHD17A, SIRPB1, SIRPB2, PGAP6,
PHOSPHO1, LASP1, TNFRSF14, HK3, HLA-E, DYSF, RGS14, PNPLA6, STXBP2, PPP1R12C, UNC93B1, FURIN, IL6R, PTPN6, SLC6A6, TNFRSF1B, GRINA, RAB35, UNC13D, VNN2, DPEP2, PTAFR, CIC, CTSS, SLC45A4,
NUCB1, MCL1, PLEKHO2, FCN1, FFAR2, ATXN7L3, MGAM, PCNX3, MXD1, HRH2, PILRA, ISY1-RAB43, TLN1, TXNIP, MYO9B, C5AR1, EML3, MYO15B, BTNL8, PIK3CD, BCL3, LGALS9, LIMK2, ERGIC1, PROK2,
IFITM2, S100A9, IL4R, DHX34, B3GNT8, DCAF15, PACS1, SAP25, RAB5C, ANAPC2, RPS6KA4, PHC2, MBD6, PLBD1, LILRA6, GAK, TYMP, LENG8, PREX1, MGAT4B, JAML, LILRA2, EVI2B, APH1A, ARHGEF2,
RAB1B, LILRA1, TFEB, SH3BP2, FAM78A, MLLT6, STK10, HCG27, KLF2, S1PR4, FCGR3A, CEBPB, TEPSIN, MOGS, ITPK1, INPPL1, TAP2, THEMIS2, PTK2B, CAPN15, RNF44, HCLS1, FAM53B, NLRC4, ATP2A3,
CORO1B, MAN2B1, CHST15, SIGLEC14, AKT1, PRKACA, RAC2, PACSIN2, OXER1, KIAA2013, STAT5B, RASGRP2, UBALD2, KCNQ1, LYN, KHNYN, PRKD2, PKN1, SP1, HDAC10, LIMD2, RHOG, LITAF, TMC6, WDR81,
CCR3, RGL2, RASSF3, WIPF1, PLCB3, ZNF787, ENGASE, SIRPA, RAPGEF1, DENND3, DGCR2, ERF, DENND4B, CAPN1, TLE3, LILRA5, ZSWIM8, RGS19, ULK1, DBNL, ITGAX, RASSF2, PLXNB2, HDAC7, TKT
